GO term: neuronal cell body membrane
Species: Gallus gallus
Database: Gene Ontology annotations
Description: The plasma membrane of a neuron cell body - excludes the plasma membrane of cell projections such as axons and dendrites.
Identifier: GO:0032809
Synonyms: neuron cell body membrane; neuronal cell soma membrane
Parent terms: is a cell body membrane; part of neuronal cell body
Aspect: cellular component
Evidence codes: IBA biological aspect of ancestor; IEA electronic annotation

Genes annotated directly (4):
- SLC4A8 (solute carrier family 4 member 8): located in, IEA
- DAB2IP (DAB2 interacting protein): located in, IEA
- FLRT1 (fibronectin leucine rich transmembrane protein 1): located in, IEA
- KCNC1 (potassium voltage-gated channel subfamily C member 1): is active in, IBA | located in, IEA

Genes annotated directly: is active in, IBA (5):
- CADM2 (cell adhesion molecule 2)
- KCNB1 (potassium voltage-gated channel subfamily B member 1)
- KCNC2 (potassium voltage-gated channel subfamily C member 2)
- KCNC4 (potassium voltage-gated channel, Shaw-related subfamily, member 4)
- SLC6A2 (solute carrier family 6 member 2)
